microRNA set: STAG1
Species: Homo sapiens
Database: miEAA, miRTarBase mature

microRNAs (19):
hsa-miR-128-3p hsa-miR-132-3p hsa-miR-149-5p hsa-miR-181a-5p hsa-miR-181b-5p hsa-miR-181c-5p hsa-miR-181d-5p hsa-miR-212-3p hsa-miR-2277-3p hsa-miR-25-3p hsa-miR-26b-5p hsa-miR-450b-3p hsa-miR-4742-3p hsa-miR-5089-5p hsa-miR-6513-5p hsa-miR-6728-5p hsa-miR-769-3p hsa-miR-8485 hsa-miR-92a-3p
